Organism: Bos taurus
Source: Gene Ontology annotations
Aspect: molecular function
Evidence codes: IBA biological aspect of ancestor; IEA electronic annotation; ISS sequence or structural similarity

Genes annotated directly (1):
- PLD6: enables, ISS; IBA; IEA

GO term: cardiolipin phospholipase D activity
Catalysis of the reaction: a cardiolipin + H2O = a 1,2-diacyl-sn-glycero-3-phospho-(1'-sn-glycerol) + a 1,2-diacyl-sn-glycero-3-phosphate + H(+).
Identifier: GO:0035755
Parent terms: is a D-type glycerophospholipase activity
